Organism: Homo sapiens
Source: Harmonizome dataset DisGeNET Gene-Disease Associations
Set type: disease
Association: gene-disease associations curated from genetic association studies
Measurement: genetic association by data aggregation from genome-wide association and other genetic association studies

Genes (10):
- AKT1 (AKT serine/threonine kinase 1)
- CDKN1A (cyclin dependent kinase inhibitor 1A)
- PIK3CA (phosphatidylinositol-4,5-bisphosphate 3-kinase catalytic subunit alpha)
- PTEN (phosphatase and tensin homolog)
- MEN1 (menin 1)
- BMPR1A (bone morphogenetic protein receptor type 1A)
- CDKN1B (cyclin dependent kinase inhibitor 1B)
- CDKN2B (cyclin dependent kinase inhibitor 2B)
- CDKN2C (cyclin dependent kinase inhibitor 2C)
- FGFR1 (fibroblast growth factor receptor 1)

Gene list: Subcutaneous Lipoma
The presence of subcutaneous lipoma. (Human Phenotype Ontology, HP_0001031)
Link: https://www.disgenet.org/browser/0/1/0/C1403035
